# accessory nerve cranial component

Organism: Mus musculus
Source: Alliance of Genome Resources curated wild-type expression
Aspect: anatomical structure

Genes expressed here (1):
- Eya2 (EYA transcriptional coactivator and phosphatase 2): (TS19, RNA in situ) PMID:9006082; (TS20, RNA in situ) PMID:9006082

Identifier: EMAPA:17266
Parent terms: part of accessory nerve
